Organism: Bos taurus
Source: Gene Ontology annotations
Aspect: molecular function
Evidence codes: IEA electronic annotation

Genes annotated directly (1):
- AQP8 (aquaporin 8): enables, IEA

GO term: methylammonium channel activity
Enables the energy-independent facilitated diffusion of methylammonium through a transmembrane aqueous pore or channel. Methylammonium is CH3NH2.
Identifier: GO:0015264
Parent terms: is a methylammonium transmembrane transporter activity; is a channel activity
